GO term: folic acid metabolic process
Species: Macaca mulatta
Database: Gene Ontology annotations
Description: The chemical reactions and pathways involving folic acid, pteroylglutamic acid. Folic acid is widely distributed as a member of the vitamin B complex and is essential for the synthesis of purine and pyrimidines.
Identifier: GO:0046655
Synonyms: folate metabolic process; folate metabolism; folic acid metabolism; vitamin B9 metabolic process; vitamin B9 metabolism; vitamin M metabolic process
Parent terms: is a folic acid-containing compound metabolic process; is a dicarboxylic acid metabolic process
Child terms with annotated genes: folic acid catabolic process (1)
Aspect: biological process
Evidence codes: IBA biological aspect of ancestor; IEA electronic annotation

Genes annotated directly (2):
- DHFR (dihydrofolate reductase): involved in, IBA
- F6SNN4: involved in, IBA

Genes annotated directly: involved in, IEA (6):
ALDH1L2, MTHFD1, MTHFD2, MTHFD2L, MTRR, SHMT1

Further genes annotated to more specific terms (1):
MTHFS
